resistance to chemicals: increased (6-anilino-5,8-quinolinedione)
Saccharomyces cerevisiae S288C, Saccharomyces Genome Database phenotype annotations

Parent terms: is a resistance to chemicals: increased

Genes whose perturbation gives this phenotype (10):
- GEP3 (Gep3p): overexpression, competitive growth PMID:16415861
- GUF1 (GTPase GUF1): overexpression, competitive growth PMID:16415861
- HMI1 (ATP-dependent 3'-5' DNA helicase): overexpression, competitive growth PMID:16415861
- MAM1 (Mam1p): overexpression, competitive growth PMID:16415861
- MDL1 (ATP-binding cassette permease MDL1): overexpression, competitive growth PMID:16415861
- MRPS28 (mitochondrial 37S ribosomal protein uS15m MRPS28): overexpression, competitive growth PMID:16415861
- PET111 (Pet111p): overexpression, competitive growth PMID:16415861
- SUV3 (ATP-dependent RNA helicase SUV3): overexpression, competitive growth PMID:16415861
- YDR514C (uncharacterized protein): overexpression, competitive growth PMID:16415861
- YRR1 (Yrr1p): overexpression, competitive growth PMID:16415861
